Organism: Homo sapiens
Source: Probes & Drugs

Targets (10):
- ALOX15 (arachidonate 15-lipoxygenase): biochemical pActivity 4.7
- CYP3A4 (cytochrome P450 family 3 subfamily A member 4): biochemical pActivity 5.5
- FFP: biochemical pActivity 4.35
- HSD17B10 (hydroxysteroid 17-beta dehydrogenase 10): biochemical pActivity 6.2
- HTR2A (5-hydroxytryptamine receptor 2A): biochemical pActivity 9.1
- LEF: biochemical pActivity 4.8
- MAPK1 (mitogen-activated protein kinase 1): biochemical pActivity 4.5
- RORC (RAR related orphan receptor C): biochemical pActivity 5.15
- TP53 (tumor protein p53): biochemical pActivity 4.8
- TSHR (thyroid stimulating hormone receptor): biochemical pActivity 4.6

Compound: R-96544
